Organism: Homo sapiens
Source: Harmonizome dataset GeneRIF Biological Term Annotations
Set type: biological term
Association: gene-biological term associations from literature-supported statements describing functions of genes
Measurement: association by literature curation

Genes (9):
- MMP1 (matrix metallopeptidase 1)
- CXCL12 (C-X-C motif chemokine ligand 12)
- ANKH (ANKH inorganic pyrophosphate transport regulator)
- ALPL (alkaline phosphatase, biomineralization associated)
- MMP3 (matrix metallopeptidase 3)
- IL1B (interleukin 1 beta)
- VEGFA (vascular endothelial growth factor A)
- MMP9 (matrix metallopeptidase 9)
- HIF1A (hypoxia inducible factor 1 subunit alpha)

Set: cuff
